Organism: Homo sapiens
Source: ChEA3, ARCHS4 co-expression library
Content: the 300 genes whose expression follows the factor's most closely across public RNA-seq samples

Co-expressed genes (300):
TXNDC9, SDF4, LSM12, NUCB1, MGAT4B, GNB2, AKT1, MNAT1, MORF4L1, SEC61A1, TAOK2, ZDHHC20P1, U2AF2, SRSF3, MOGS, OR5BP1P, RAB5C, SRSF6, ACADVL, TMEM259, P4HB, GANAB, APH1A, MRPS33P3, THRAP3,
RAB35, ATXN7L3, SZRD1, MAPK1IP1L, AEBP2, MINK1, TBL1XR1, CLPTM1, CAPNS1, HELLS, TRAF7, GRINA, SNRNP70, PRKCSH, PLXNB2, UPF1, BSG, LAMP1, EIF4E, ISY1-RAB43, PPP1CB, CAPN1, RAB1B, PPP6R1, BAG6,
SMG5, ANAPC2, PPP1R12C, BPTF, ATP1A1, AKT1S1, CENPB, CHPF2, PRPF19, INPPL1, MMS22L, PFKL, ARHGDIA, CHMP4B, DNM2, GIPC1, AP1S1, LASP1, CEBPZ, TMEM170A, PTPA, TMEM33, LRRC59, NAE1, OGFR,
KDM5C, GNB1, SLC38A10, SH3BP5L, CDC42BPB, ARF3, CD151, ERF, CEP135, ZNF286A, CD81, BAG4, NELFB, MIER1, CSNK1A1, COG2, MAZ, SKP1, SBNO1, HNRNPL, PPP1R9B, YKT6, CLUH, MTA2, DNAJC5,
INF2, RO60, SAR1A, SMARCD2, PCNX3, LRP10, NFE2L1, SUMO1, CIC, CACUL1, ZNF286B, CAPZA1, ARL17B, ANXA11, RPL3P2, INO80E, SCRIB, ANKRD52, CORO1B, SBF1, RPS6KA4, IAH1, HIRA, CFL1, CNOT9,
PNPLA6, SINHCAF, SH3GLB2, CHP1, USP5, GSK3A, ZC3H7B, FAM168B, RRP15, HDGF, UBE2N, IFT88, THOC1, PRRC2A, FBRS, PRKACA, EIF4H, MAP2K2, NR6A1, TRIM59, HNRNPUL2-BSCL2, NOP9, CALR, SUGT1, DGCR2,
NACC1, PUM3, INTS1, KDELR1, HDLBP, IRAK1, MAPKAPK2, ETNK1, CNOT4, PPP1R12A, PSMD3, EXOSC8, SLC39A7, NIBAN2, STRN4, KNOP1, NEURL4, SRFBP1, PAPOLG, LENG8, ABHD17A, DVL1, SLC4A2, ATP6V0C, TLK1,
CNEP1R1, ARID2, TMEM63B, NAA15, BTBD2, SLC27A4, RPL23AP42, SURF4, NDST1, TBC1D9B, FURIN, HNRNPUL1, ZBTB7B, NEMF, ARFGAP1, ATN1, THOC2, PAFAH1B2, LRP5, PLCB3, SKIL, UBE2W, VARS1, NECTIN2, ADAM15,
PHACTR2, PBX2, PGAP6, SUPT6H, ACTN4, SRP19, FANCL, WDR1, CERS2, TLE5, WNK3, FAM117B, BLTP2, KIAA2013, CEP170P1, TFE3, SCAF1, PACSIN2, MTPAP, TCF23, PLEKHM2, RPL21, PDS5B, PKN1, DLST,
SRSF7, CEP57, CEP170B, MLLT1, EIF2S3, UBA1, NOP58, RRBP1, TPD52L2, LMF2, CAPN15, RAD23B, DNAJB2, SREBF2, ESCO2, IRF2BP1, SBNO2, MTCH1, TOR1AIP2, ZNF738, CTHRC1P1, SEPTIN9, LSM5, RSL1D1, RPP30,
CHPF, NAGLU, TNFRSF1A, TRIM28, SRRM1, GPBP1, ZNF598, BCL2L2, CLCN7, RANBP17, ATAD3A, RER1, ZNG1E, EEF2, KLF16, RBM42, LCLAT1, MYO1C, EEF1E1, XRRA1, SPC24, ZNF512B, REXO1, DPYSL2, HAUS1,
DNTTIP2, KHNYN, GLYR1, ARHGEF11, EIF4G1, IPO5P1, CIZ1, FAM133B, SCYL1, RAVER1, DCAF15, UBTF, CEP95, FBXL19, ELOVL6, MRPL39, ESRRA, PIEZO1, ZNF626, MRPS17, UBE2V2, DAP, PTTG1IP, CASP2, AP2M1

Transcription factor: PHF20 (PHD finger protein 20)
